Set: negative regulation of secretion
Species: Homo sapiens
Database: Harmonizome dataset GO Biological Process Annotations 2023
Description: Any process that stops, prevents, or reduces the frequency, rate or extent of the controlled release of a substance from a cell or a tissue. (Gene Ontology, GO_0051048)
Link: http://amigo.geneontology.org/amigo/term/GO_0051048
Set type: biological process
Association: gene-biological process associations from curated gene annotations
Measurement: association by literature curation

Genes (14):
- CD74 (CD74 molecule)
- CYP4F2 (cytochrome P450 family 4 subfamily F member 2)
- DCANP1 (dendritic cell associated nuclear protein 1)
- EGF (epidermal growth factor)
- ERBB3 (erb-b2 receptor tyrosine kinase 3)
- NEUROG1 (neurogenin 1)
- NR1H3 (nuclear receptor subfamily 1 group H member 3)
- NRG1 (neuregulin 1)
- PTGER3 (prostaglandin E receptor 3)
- SPX (spexin hormone)
- TFF2 (trefoil factor 2)
- TIFAB (TIFA inhibitor)
- VAMP3 (vesicle associated membrane protein 3)
- VAMP8 (vesicle associated membrane protein 8)
